GO term: detection of muscle stretch
Species: Danio rerio
Database: Gene Ontology annotations
Description: The series of events by which a muscle stretch stimulus is received by a cell and converted into a molecular signal.
Identifier: GO:0035995
Parent terms: is a response to muscle stretch; is a detection of mechanical stimulus
Aspect: biological process
Evidence codes: IBA biological aspect of ancestor

Genes annotated directly (1):
- tcap (titin-cap (telethonin)): involved in, IBA
